Gene list: membrane fission (GO:0090148)
Species: Drosophila melanogaster
Database: FlyEnrichr library GO Biological Process GeneRIF
Set type: genes linked to the term through PubMed papers that mention both

Genes (14):
vimar, l(2)gd1, Drp1, Debcl, Rbf, TER94, Marf, 192347, Pld, Miro, clu, park, rpr, Pink1
